Hyaluronic acid receptor (LYVE1)
Therapeutic Target Database, successful target

Gene: LYVE1
Synonyms: Lymphatic vessel endothelial hyaluronic acid receptor 1; LYVE1; Extracellular link domaincontaining protein 1; Cell surface retention sequencebindingprotein 1; CRSBP1
Function: Ligand-specific transporter trafficking between intracellular organelles (TGN) and the plasma membrane. Plays a role in autocrine regulation of cell growth mediated by growth regulators containing cell surface retention sequence binding (CRS). May act as a hyaluronan (HA) transporter, either mediating its uptake for catabolism within lymphatic endothelial cells themselves, or its transport into the lumen of afferent lymphatic vessels for subsequent re-uptake and degradation in lymph nodes.

Drugs by highest clinical status
Approved: Hyaluronate sodium (modulator)
Discontinued in Phase 1: RG-7356
